# adh4

Organism: Homo sapiens
Source: Harmonizome dataset GeneRIF Biological Term Annotations
Set type: biological term
Association: gene-biological term associations from literature-supported statements describing functions of genes
Measurement: association by literature curation

alcohol dehydrogenase 4 (class II), pi polypeptide. This gene encodes class II alcohol dehydrogenase 4 pi subunit, which is a member of the alcohol dehydrogenase family. Members of this enzyme family metabolize a wide variety of substrates, including ethanol, retinol, other aliphatic alcohols, hydroxysteroids, and lipid peroxidation products. Class II alcohol dehydrogenase is a homodimer composed of 2 pi subunits. It exhibits a high activity for oxidation of long-chain aliphatic alcohols and aromatic alcohols and is less sensitive to pyrazole. This gene is localized to chromosome 4 in the cluster of alcohol dehydrogenase genes. [provided by RefSeq, Jul 2008] (NCBI Entrez Gene Database, 127)

Genes (9):
DRD2, GRIK3, ADH1A, NQO1, SLC6A4, EPHX1, ADH4, ADH7, ADH1B
